Organism: Homo sapiens
Source: Harmonizome dataset DisGeNET Gene-Disease Associations
Set type: disease
Association: gene-disease associations curated from genetic association studies
Measurement: genetic association by data aggregation from genome-wide association and other genetic association studies

Genes (20):
POMC, GNRHR, PTGS2, SOD2, CDKN2A, MEN1, CDC42, PRKACA, GNAS, DHCR24, TLR4, CTNNB1, RB1, CYP19A1, TP53, PCLAF, INHA, TSHR, IGF2, GNRH1

Gene set: Adrenal Cancer
Link: https://www.disgenet.org/browser/0/1/0/C0750887
